Organism: Homo sapiens
Source: ChEA3 tissue library, urinary
Content: genes co-expressed with the factor in samples of this tissue

Co-expressed genes (300):
LRP3, URB2, FOXB1, LRFN1, INSM1, TLX3, RP11-536P16.5, ZNF536, AC002069.5, RP5-1107A17.2, RBM20, NBPF17P, ZNF598, CNNM1, AC009299.5, MAP3K10, SOCS7, ZNF574, RGS9BP, AC093698.1, LMTK1, RP11-710M11.1, AJM1, ADIPOR1P2, ZNF45,
RPL4P5, ESRRAP1, EPHA8, SLC25A1P3, CEP57L1P1, FKBP4P6, AC006538.4, EEF1A1P2, PKD1P6, GJD2, GBP1P1, SLC30A10, NPM1P14, PKNOX2, BICC1, MAPK8IP2, ZNF703, NXT1P1, RPL7AP73, HSPA8P8, KSR1P1, RP11-227D13.2, ZNF807P, EIF4A1P7, RP11-41L14.1,
HMGB1P48, CTU1, CTD-2033A16.2, DNAJB5P1, PRR18, RNPS1P1, NKX2-4, XRCC6P2, RASL10B, NPTX1, FEM1AP2, PIEZO1P2, RP11-395C17.1, GBX2, CAPN15, ZXDA, RPL9P18, FAM90A14, HNRNPFP1, TIGD5, RP11-274J15.2, ISL2, RP11-90H3.1, MBD3, HMX1,
PPP1R26P1, GSC2, RPS2P52, RPL5P7, VRK3, HRK, FCGR2A, CDC42SE1, AC003006.7, RP11-552E4.2, HSP90AA2P, LPCAT2BP, PBX2P1, AL050303.12, RP11-83J16.1, RP6-186E3.1, MKNK2P1, AC037459.4, SEPTIN7P4, POM121L3P, RP11-166J5.1, PHB1P11, AC002310.13, RPL7P54, RPS2P45,
FSCN1P1, ZFP64P1, ACTBP8, SEPTIN7P5, RP11-296L22.7, KIF26A, DUS3L, ERICH3, NUTF2P8, RP5-1128N12.2, KRT8P7, RP11-261C10.8, FBXL14, EEF1A1P8, TYSND1, DHX34, POM121L8P, KMT2B, RP11-296P7.4, FAM90A8, FOXO3B, FRMD8P1, NHP2P2, ZNF282, NTN3,
RP11-356O22.4, GNG13, HNRNPCL3, RP11-496I2.4, RP11-293B20.2, TUBBP1, AC011530.4, FEM1AP1, HASPIN, WDR88, NOP56, CTD-2375G15.1, CCT6P4, ACTG1P16, KRT18P42, TBPL2, FOXI3, WBP1LP6, ZNF646, RP11-2C24.5, BCAR1P1, RP1-309K20.6, RP11-627K11.1, HOMER2P2, RP11-424C20.2,
SMIM45, RPSAP10, AP000354.2, TUBB8P4, SCAND3, GAPDHP2, PRELID3BP6, RPRM, NUDT19, RP11-713C19.2, FAM90A9, MNX1, RP5-827C21.1, MYBBP1A, DPF1, RP3-469D22.1, CTD-2571E19.3, HMGB2P1, KLHL15, RPL27AP5, METTL8P1, BCLAF1P1, NOXO1, RP11-6K23.1, NF1P5,
KCNJ18, BHLHA9, SETP14, RP11-578F21.10, LMTK2, DHX37, NUP210P1, P2RY11, AC098826.4, RSPH6A, LHFPL4, CTB-88F18.2, SCAF1, SYT9, TNRC18P3, RP11-377D9.1, ATP1A3, FAXC, KRT18P25, ZNF227, RP11-552O4.2, CTB-33G10.1, FAM90A5, KLHL11, RAB39A,
FRG2EP, SLC35F1, SP9, KBTBD6, SKI, YY1, ADNP2, AC127383.1, KIF4B, RP3-347M6.2, GJC2, FAM90A3, ARHGDIA, RPL21P127, HSP90AA4P, RP11-476M19.1, NBPF13P, EEF1GP5, RPS26P28, CHCHD2P6, RP11-533F5.2, ZC3H4, FOXD1, TMEM105, ESPL1,
CASKIN1, AC090958.1, PGGT1BP2, RPL7AP11, NLE1, AC092170.1, RP11-278L15.6, RP11-361F15.5, RPSAP46, MRPS21P6, SDK2, RP11-405A12.1, PCDHA14, RPS2P6, FRMPD4, NBPF25P, RP11-125H8.1, LINC02693, SKOR1, H2AC3P, RP11-419L20.2, KDM5C, KCNG3, CICP20, ZC3H11B,
RBM42, RP11-561B11.1, RPL3P8, SPRN, RP5-837M10.1, B3GALT6, PHB1P3, FASTK, PKDREJ, EIF4BP8, DUX4L9, TRIM9, PAICSP6, TCAF1P1, TBL3, ZNF142, ZNF607, PDCD2L, PGAM1P9, HNRNPCL4, FBXL19, SBF1, TWNK, LRRC47, RP11-384B12.3,
ATP5F1AP3, RP11-889L3.1, GEMIN4, CCDC166, RP11-274J2.1, KRT18P17, WIZP1, ALG1L14P, ADAM11, SPHAR, GGN, MKRN4P, FOXE3, FZD8, NOC2L, RP11-467L19.11, PROB1, TMEM200C, ETF1P1, NF1P7, AC012354.8, SLFN11, ANP32D, HERC2P10, RP11-12D5.5

Transcription factor: TLX1 (T cell leukemia homeobox 1)
